# extraocular skeletal muscle development

Organism: Homo sapiens
Source: Harmonizome dataset GO Biological Process Annotations 2023
Set type: biological process
Association: gene-biological process associations from curated gene annotations
Measurement: association by literature curation

The process whose specific outcome is the progression of the extraocular skeletal muscle over time, from its formation to the mature structure. The extraocular muscle is derived from cranial mesoderm and controls eye movements. The muscle begins its development with the differentiation of the muscle cells and ends with the mature muscle. An example of this process is found in Mus musculus. (Gene Ontology, GO_0002074)

Genes (1):
FOXL2

Link: http://amigo.geneontology.org/amigo/term/GO_0002074
